# respiratory system

Organism: Homo sapiens
Source: Harmonizome dataset TISSUES Experimental Tissue Protein Expression Evidence Scores
Set type: tissue
Association: protein-tissue associations by integrating evidence from experimental studies
Measurement: association by data aggregation

A system of organs subserving the function of respiration and in air-breathing vertebrates consisting typically of the lungs and their nervous and circulatory supply and the channels by which these are continuous with the outer air. (BRENDA Tissue and Enzyme Source Ontology, BTO_0000203)

Genes (1644):
DDI1, SPTA1, PC, EEF1A1, TRAPPC9, PCDH18, NRIP1, HSPG2, CEBPB, ZC3H4, EVC, ADAM28, NLRP12, CHD1, CHD2, NHERF4, DYNC1H1, CELF6, VWA5B1, SLC6A3, CD9, GOLGA4, USH1C, COL6A3, DOK7,
KHDC4, AHNAK2, CRTAP, CFH, CALM2, CALM3, CALM1, TAGLN, PDK4, SEC61A1, BTG1, PSMB4, FOXN3, RPL12, MTCH1, ENO1, MCL1, GHITM, FKBP1A, RPL18A, SAMD4B, TIMP1, C4B, XRCC5, XRCC6,
FTL, HLA-B, HLA-A, ACTN1, EZR, GDI2, GDI1, SERF2, AZIN1, USP9X, TUBA1C, TUBA1B, TUBA1A, ALDH3A1, CALR, CALU, NFYC, CCNI2, PAM, DCN, TLE5, RFPL4A, IFI30, CD24, YBX1,
NCOA4, UBA52, HNRNPA1, HSPD1, TPI1, CTSB, CTSC, CTSD, UBA1, GLUL, LYZ, ACOT13, NACA, USP11, RPL7A, LINC00488, SIGLEC14, CNBP, YWHAB, YWHAE, SCNN1A, RPSA2, PPIA, NAA50, ITGB1,
RAN, SNRNP200, HLA-DQA1, MUC7, UBE2R2, COL1A2, COL6A1, COL6A2, DDX24, RGCC, TAS2R20, FOS, SOD2, SOD1, FOXRED2, RPS24, RPS25, RPS20, TMBIM6, TMBIM1, EMP2, TMSB4X, WDR6, WDR1, KRTCAP2,
PEBP1, SSR2, PGK1, CKAP2, OS9, HNRNPU, HNRNPK, HNRNPC, HNRNPF, CD55, CD59, GARS1, SERINC1, ELAPOR1, OAZ1, EEF1G, EEF1D, RPL8, RPL9, RPL6, RPL4, RPL5, RPL3, SCD, RPL7,
IGHG1, MCAM, ITM2B, PHGDH, PTGES3, NUP210, NOP53, HSPA1B, HSPA1A, LAPTM4A, MAT2A, AQP3, RACK1, FHL1, FTH1, KLHL9, TNXB, TNXA, EHF, FLNA, PRKCSH, PSMD2, DKK3, YEATS2, TUBB,
PI4KAP2, CTNNA1, PTTG1IP, B2M, PSAP, APP, IGFBP3, IGFBP4, IGFBP5, TXNIP, CLIC4, CLIC1, BRD2, SRRM2, OGDH, H3-3B, H3-3A, CSNK1A1, RAP1B, LDLR, CCDC157, ATP5F1A, LMNA, KRT7, KRT5,
SPTBN1, UBE2D3, APOE, LGALS3BP, ECE1, ACADVL, CAV1, SKAP2, ATP5F1B, KRT17, KRT19, KRT18, ELN, IGHV1-69, HSPB1, PEDS1, FOSB, HDLBP, TMEM59, DMBT1, TMSB10, QSOX1, TRIM28, MYL12A, NAP1L1,
CANX, DDX5, HLA-C, HLA-E, IPO5, PLOD1, DDX39B, ACTB, NOP56, ETS2, MMP2, MMP1, SHMT2, WARS1, LTAP1, NPAS2, MAN2B1, FSTL1, UBB, UBC, DAZAP2, AQP1, OGA, PKM, LAMP2,
ASAH1, NONO, EIF3C, EIF3D, CD81, BRI3, PPL, TICAM2, ARL6IP5, SEC31A, PRKAR1A, FAM182B, TKT, LY6G5B, BTF3, EIF3CL, HMGB1, TGM2, EIF3K, EIF3L, EIF3F, DNAJB1, SAE1, ANXA1, ANXA2,
PXN, PFN1, HYOU1, GNB1, GNB2, UCHL1, FLNB, FLNC, RAB7A, DEPP1, HNRNPH1, HNRNPUL1, LPL, ASCL1, LAS1L, COPB1, SNX17, ICAM1, EEF1B2, PLS3, SPARC, CIRBP, TAF5L, PRDX6, PRDX1,
ALDH1A1, CEBPD, RHOA, ENG, CYP4B1, SET, TMED10, DZIP3, IGHA1, TLN1, PITRM1, TOMM20, RPL37, RPL31, NET1, ZNF765, NR4A1, NDUFB8, CYBRD1, P4HB, IGLC1, TPP1, MYL6, MYLK, SURF4,
ATP2A2, GRN, ATP1A1, DPYSL3, API5, HLA-DPA1, RAC1, VCP, DNAJA1, LGALS3, LGALS1, JCHAIN, CHD9, CAP1, HSP90B1, HLA-DRB1, FN1, GNAS, SLC44A2, C1S, HBB, CDKN1A, TMEM123, EIF1, LUM,
RPS3A, YY1, CCDC39, MAGED1, PDE4DIP, HMGN2, EFTUD2, CD63, PKN1, CSNK1D, WSB1, GANAB, RAB2A, CD74, NQO1, TPM3, TPM2, CCT6A, PERP, GAPDH, SLC3A2, EIF4G2, EIF4G1, CD151, TACC2,
RPL38, ATF4, GPI, RPL23A, BSG, FCGRT, SFTPB, SFTPC, TSC22D1, CXCL5, EIF6, NT5C2, SDCBP, UNC45A, RBM6, RBM4, RBMX, TGFBI, FLII, LITAF, CCT8, CCT3, CCT7, CCT4, CCT5,
CTNNB1, RPL27A, PGAM1, AKR1C1, HMGA1, ADH1B, EIF5A, RPL13A, FDPS, MACF1, RPLP2, RPLP1, RPLP0, HIF1A, DDR1, CCN2, HADHA, MATR3, MCM7, SQSTM1, IFT25, LASP1, CRISP3, MDH2, CAPNS1,
TM4SF1, SLC25A3, RTN4, HUWE1, EHD2, EHD1, CD164, AKR1C2, TXNDC5, ARPC1A, AKR1C3, MOV10, CELF1, DDB1, EPAS1, H1-10, CLU, ACTG1, ZNF207, QARS, MRPL41, NPM1, SERP1, IMPDH2, RPL41,
MED24, SEPTIN9, SEPTIN7, SEPTIN2, PDE6B, RBM12, ALB, BCAR1, RAD23B, ELF3, LDHA, LDHB, CFL1, SERPINH1, RNF10, TUFM, PSMA6, NDRG1, NDRG2, SRSF3, SRSF2, PIGR, ARHGDIA, SZRD1, CLTC,
SNRPN, SNRPB, EEF2, NAMPT, CAPN10, RPS11, RPS10, RPS17, RPS16, RPS14, RPS19, RPS18, EIF4A1, EIF4A2, LTBP1, DHCR24, TNFRSF1A, VIM, AP2M1, LRP10, CSDE1, COL1A1, ARF1, ARF4, CD44,
SMARCA4, SMARCA5, HSP90AB1, PA2G4, GRB2, POLR2A, SUMO2, SGK1, HLA-DRA, MIR1244-1, VAT1, RPL14, RPL15, RPL17, RPL10, RPL11, RPL13, RPL18, RPL19, MORF4L2, CFC1B, SAT1, GDF15, PPP2R1A, PGD,
MIF, HDGFL3, CAPRIN1, A2M, FAU, HNRNPA2B1, C1QL3, SPARCL1, L1TD1, PRR4, TAGLN2, GSN, PABPC1, SERBP1, C3, CP, PPP1CB, SRP9, NUCB1, DDX17, COPA, LTF, PROM1, TXNRD1, DDX3X,
NDUFV1, LAMA1, LAMA3, LAMA5, SERPING1, SERPINA1, CYC1, THBS1, HSP90AA1, HSPA9, HSPA8, HNRNPDL, DMAC2, RPS4X, SLC25A6, SLC25A5, RPS7, RPS6, RPS5, RPS3, RPS2, RPS9, RPS8, RPSA, RPL29,
RPL28, RPL27, RPL26, RPL21, RPL23, RPL22, ACSL1, COL3A1, SLC2A3, GOT2, DUSP6, TMEM106C, ACTA2, PEA15, MGAT4B, TPT1, MYH9, APLP2, CD300LF, CAPN2, PRRC2C, TBC1D3P2, HBG2, GPX3, GPX4,
GRAMD1A, LRRC75A, EIF4H, EIF4B, SND1, RPL10A, USP1, BGN, ALDOA, SFTPA2, SFTPA1, ATRN, CAVIN1, FBL, ITGA3, ITGA5, ITGAM, IGF2R, CFB, MAGT1, ERGIC3, ERGIC1, HLA-DQB1, MYDGF, JPT1,
LPCAT3, DDIT4, GOLGA8A, ATP5F1C, NPC2, DAG1, PSMB7, PSMB6, PSMB5, PSMB1, SELENOF, PHAX, SLC17A5, DENND2B, SMPD4, ODC1, MAP1B, MAP1S, ILF3, ILF2, PPT1, SAFB, ADAM15, CDC37, DYNC1I2,
LAMB2, MGP, JPT2, ABI1, NUCKS1, CYFIP1, SERPINB1, SERPINB6, KLHDC3, MMS19, ZNF410, BEX3, ACTN4, HGSNAT, TRMT112, TSPAN13, PDXK, NOTCH2, ZNF655, SNRPD2, LGMN, ADIPOR1, MARK3, SLC25A37, SLC25A39,
STOM, ANAPC5, PSMD13, RTF2, EXOSC10, DHX29, NUP62, PDHA1, SEL1L3, CALCOCO1, RGS1, LSM4, SMARCC2, SLC38A2, YBX3, STIP1, CDIPT, NCOA1, IDI1, HNRNPA3, HNRNPA0, TYMP, WWP2, CTSH, CTSL,
CTSA, CTSS, GNS, IP6K2, SYNGR2, USP10, USP14, SUPT5H, CHCHD2, NUDC, DYNLT1, STRAP, YWHAQ, AGER, PLD3, RUSC1, PPIF, PPIB, RRM1, SRSF11, RWDD2B, DCTN2, DCTN1, DCTN4, RPS4Y1,
ITGB2, ITGB5, FGG, GOLGB1, GADD45B, HERC2, YY1AP1, MAPT, HK1, XBP1, TRAPPC5, RELA, HDGF, COPS6, COPS5, FDFT1, IGF2, DYNLL1, GPS1, GLO1, EGR1, SNORD1C, TP53I11, WBP2, WBP1,
MORF4, RTRAF, HSPBP1, MTUS1, DST, CAPZA2, TRPC4AP, RPL37A, AP2B1, PVR, CHERP, MYADM, SEC14L1, KRT6A, COMT, EFHD2, LTA4H, AKR1B1, MS4A7, VWA1, SERPINA3, ANP32B, NEDD9, EVPLL, RAB5C,
NUPR1, NASP, OGT, RIC8A, RPS23, RPS21, GLG1, NOSIP, EMP1, UBE2G2, NREP, ATP6V1E1, PRMT2, PFKP, PFKM, PFKL, SSR1, SSR4, OXA1L, CHURC1, CREG1, TMEM50A, TMED4, TMED3, TMED2,
TMED9, FASN, HNRNPD, TADA3, GTF3C5, CD99L2, TCIRG1, NAXD, EWSR1, SH3BGRL, SERINC3, OTUB1, DCAF7, OAZ2, FBP1, FEN1, ACO2, TMEM69, ITM2A, PDXDC1, MIEF1, WDR45, WDR48, C5orf24, PRKDC,
MKRN1, ACO1, KLF6, KLF2, VPS29, MTREX, EPRS1, KIAA0319L, ECH1, CDHR3, DHX15, DGCR2, DKC1, CTAGE4, LAPTM4B, ESYT1, GPBP1, PRSS8, SPOP, PIH1D1, S100A11, S100A10, S100A16, PSMD8, PSMD4,
PSMD1, PSMD3, SPIRE1, HDAC1, PIK3IP1, UBE2L3, PLAU, PLAT, DHX9, LRPAP1, SMAD3, ASAP1, ASAP2, DYNC1LI2, AKR1B10, PRKACB, MFGE8, CTNNBIP1, MARCKS, STAT6, KRT8, REC8, CHMP2B, PHC2, H2AZ2,
MACROH2A1, H2AZ1, POLDIP3, ALDH18A1, GLB1, MBOAT7, TRIP6, HP, SARNP, LMNB2, MANEA, ATP5PO, MPZL2, NHERF1, SLC40A1, CPD, KRT15, TM9SF3, TM9SF2, SPATS2L, ACAA2, CMTM1, FUS, CLK1, HSF1,
KPNA6, B4GALT1, B4GALT4, PBXIP1, SCGB1A1, PDCD4, KARS1, SNN, MGST3, MGST1, LSS, VAPA, BPIFA1, ACTR1A, PRPF8, PRPF6, GNPAT, PPDPF, BAG6, MYL12B, FAM120A, USO1, PTPA, ARPC4, AK2,
TBCB, EXOSC3, SKP1, LRRFIP1, USP22, ERP29, MAEA, AHCY, TIMP3, TIMP2, SLC7A5, RAB8A, SCPEP1, PAQR3, CMPK1, RAD21, ARMH4, DLG5, FUT8, SF1, DDX39A, PAFAH1B1, SFN, MGAT1, IRF2BP2,
UBAP2L, JUN, CTNND1, NBR1, TMX4, PUM1, APOL3, APOL1, LCP1, URGCP, ITPK1, MXD4, ATP6V0B, ATP6V0C, LAMP3, LAMP1, PARP1, EIF3G, CD83, LIMK2, PTBP1, REEP5, ARL6IP1, LONP1, ABCD3,
HLA-DMA, NDFIP1, CIB1, MFN2, UQCRH, GPNMB, PSMA2, AKAP8L, PSMA7, SLC34A2, UBR4, CCNY, CCNC, CCNI, NCKAP1, CDC25B, CLPTM1L, GSTP1, SDHA, IFNE, CAPZB, AHSA1, GSTO1, EIF3H, EIF3I,
EIF3M, EIF3A, EIF3B, EIF3E, DNAJB6, GRSF1, NENF, RBM8A, CAST, TMSB15A, ANXA5, M6PR, PYGB, NXF1, RPL35A, BCAP31, VPS35, THY1, TARDBP, GPRC5A, GATC, CALD1, PXDN, NPEPPS, EFEMP1,
TCF12, UROD, KLHL21, EI24, LMCD1, LPP, LPO, GALNT2, LOXL2, LOXL4, SELENBP1, NSFL1C, COPB2, CTDSP2, SMTN, TMEM87A, MAP4K4, NUMB, SPINT2, HAX1, XPO1, XPO6, TCF4, PRDX3, PRDX2,
CSTB, SEC16A, DEF8, GALC, RCN1, RHOC, RHOB, HIGD1A, SPDEF, ELL3, EIF2S2, TWIST1, MICB, PPP4R1, LTBR, SETD2, SETD5, PRSS23, WAC, RBFOX2, RNASE1, RNASE9, CCDC80, TOMM22, TOP2B,
SDC1, SNRNP70, NUMA1, IDH3B, DDX54, CNDP2, GADD45GIP1, RHEB, FLOT1, EMC1, DHX38, NR4A2, BOLA2, PHB1, KANSL3, RBM39, GABARAP, EVPL, CIZ1, MYL9, YME1L1, GORASP2, MAP2K2, GYS1, LUZP6,
ASS1, RNF114, DPYSL2, MLF2, CFLAR, RSPH1, VCL, RNF130, MRC1, MYO1C, LGALS8, TRNT1, TAX1BP1, ZFAND5, CHD3, CHD4, TTC3, CAPG, MCPH1, CYRIB, ZFP36L1, ZFP36L2, ADH5, CORO7, DBNL,
ACAT2, FAM216B, PTK2, DDX23, STOML2, DAXX, NT5E, PTCD3, ACTR3, ACTR2, NAPA, LARP1, LARP7, S100A6, S100A2, SINHCAF, COPZ1, RUVBL1, RUVBL2, ENSA, COPG1, PLK2, MAGED2, IVD, NRDC,
AURKAIP1, PFDN1, PFDN5, MTHFR, DDOST, HMGN1, PLP2, CPSF7, NISCH, MDM2, GPD1L, SRP68, CSNK1E, G6PD, PARP10, EVL, WSB2, RGPD4, SPP1, SHISA5, ALCAM, TPM1, YKT6, KAT7, FSCN1,
RDH11, HPGD, TACC1, ADRM1, RPL34, RPL35, RPL32, RPL30, SDF4, SARS1, HERPUD1, TRA2B, TSC22D3, CD2BP2, CYP1B1, AMD1, IARS1, FGFR1, CXCL8, UBE2H, EIF5, ANKRD10, TNFAIP3, CSE1L, MARCKSL1,
EBNA1BP2, SLC39A1, RBM5, RBM3, HEXA, HEXB, FBLN1, FBLN5, VAMP3, HSPH1, FBXO7, CORO1C, YWHAZ, WLS, TNFSF13, CCT2, ASPH, WNK1, TNIP1, ATP1B3, ATP1B1, SELENOW, MED15, MLEC, HLA-DPB1,
CNN2, EIF5B, TUBB6, SH3BGRL2, RAF1, APEX1, LRPPRC, TFPI2, TNC, STAU1, HP1BP3, MSN, DRAP1, PNISR, AP3D1, CDC42, NUDT3, NUDT5, LARS1, EPHX1, KTN1, SLC16A3, ARHGAP35, SLC15A2, PQBP1,
PEX19, CALN1, HADHB, LRRC59, AP1M1, MT-ATP8, PSMC1, PSMC2, PSMC3, PSMC5, MARCHF6, EDEM2, SAP30L, PHB2, LUC7L3, LUC7L2, ATG13, WTAP, ZNF816, SCARB2, NIBAN2, GBF1, MFF, LAMC1, MDH1,
AKT1, AKT2, SRP14, CNTNAP3, G3BP2, IRAK1, SERPINE1, SERPINE2, PDLIM1, C11orf58, KPNB1, RTN3, ZNF467, ATXN7L3, RAB10, RAB1A, TMEM245, TMEM243, UGP2, SYDE2, PDIA6, PDIA4, PDIA3, C1orf116, DNASE1L3,
TRIM16, DDX41, EPS8L2, CROCC, SCGB3A2, PRMT1, PRMT5, PLIN2, RHOF, RAB5IF, SLC46A3, INPPL1, LMAN2, ACTG2, PRPF31, SNORA29, IDH1, RPS15A, IFITM3, ADGRE5, ATP11A, HTT, ARFGAP2, SQOR, PAICS,
AKAP13, JAG1, CDH1, JTB, SUPT6H, KEAP1, IMMT, NR1H2, RNF213, MED29, ENAH, YARS1, SARAF, KDELR1, PLEK, NAPSA, WIPI2, CSRP1, MVP, NFE2L2, NFE2L1, CD99, SOX4, TGOLN2, NCALD,
GOLGA2, TRAP1, RAD23A, SLC33A1, ELF1, DNM1L, EOLA2, COL4A2, COL4A1, COX4I1, ATP6V0E1, SIX1, UQCRC2, UQCRC1, KHDRBS1, SRSF5, SRSF7, SF3B3, EIF2AK1, PLAUR, PIGT, PUF60, PTOV1, TALDO1, PALM2AKAP2,
EIF2A, DNAJC8, DNAJC3, SORT1, NUCLEOLIN, GUK1, NCSTN, ARHGDIB, CES1, UCP2, HBA2, ERBB3, SHC1, AHNAK, RPL36A, PPP1R15A, CLTA, PCOLCE, CPNE1, PYCR1, LIPA, IFITM2, ARFGAP1, RTCB, ATP6AP1,
ATP6AP2, RBBP7, NARS1, PPP2R5C, COX7C, MPRIP, LRFN4, UBAP1, GNAI2, GNAI3, RPS13, RPS15, PTPRF, PTPRA, MAP1LC3B, DYNC2I2, EIF4A3, LTBP4, MLPH, RAB11A, RAB11B, CLDN1, CLDN4, MRFAP1, IRF7,
SNX20, PARK7, GUSB, TAF6L, DAP, BBS1, PIK3CA, MEG3, MAZ, ARF3, CDC37L1, CD46, TBL1X, ARGLU1, GAS6, CKB, ANXA11, MRPL9, CYB561A3, APMAP, PTP4A1, PTP4A2, POLR2E, POLR2B, IGLJ3,
ANKHD1, WASHC1, SUMO1, TMCO1, RNF40, ACP2, GLA, CYB561, CDK4, PRKCA, RER1, TBL1XR1, IL6, OXR1, NSF, CENPB, UBXN1, ADGRG1, BAZ2A, MYH11, IVNS1ABP, ADAR, SF3A1, RNPEP, RANBP9,
TMEM9, MC1R, RSRP1, OAT, PCBP2, PCBP1, TRMT1, CREB3L1, MARS1, MYOF, CNOT1, RASAL2, SLC11A2, STK25, TUBB2B, TCF25, NELFCD, ATP5PB, GABARAPL1, DVL1, PSME2, PSME3, PSME1, GRHPR, ZMYND8,
CLSTN1, XRN2, PPME1, CTNNBL1, POLD2, DLC1, ID4, ID1, RBM47, PPM1G, C2, C7, CS, NFKBIA, PPP1CA, ZYX, SRPRA, PPP2CA, NGRN, ARPC3, ARPC2, ARPC5, CDC50A, STARD7, HSBP1,
MGLL, COPE, PNPLA6, SFPQ, PALLD, NPIPB3, SLC35A2, COASY, IQGAP1, CYCS, DDX3Y, GPX1, OSTC, ALDH9A1, CCND1, CCND3, RPS27A, F3, CCN1, C1QC, METTL26, C1QA, SH3BP5, MFSD1, LY6E,
OCLN, TSPAN3, DSTN, AP1G1, GOLM1, SCP2, RAB34, PDCD6IP, HSPA5, DAP3, SHROOM3, RPN1, RPN2, TMEM43, SEPHS2, PAPOLA, VDAC2, VDAC1, RPL24, NEURL1, F11R, SLC1A5, CCNL1, CCNL2, SLC2A1,
CEACAM5, SF3B2, MCRIP2, ADD3, FMOD, FMO2, SRGN, STX17, IK, STMN1, DUSP1, DUSP3, SUMO3, BZW1, BZW2, UBE4B, SEC63, VGLL4, CAPN1, PRRC2A, CLDN12, FKBP5, FKBP8, FKBP9, GM2A,
SNU13, PARVA, MCFD2, SPTAN1, YPEL5, USP7, BLCAP, GBP1, OTOG, APH1A, STAT3, STAT2, STAT1, SNHG32, SELENOT, SELE, TCOF1, OPA1, CKS1B, CFI, ABCE1, VMP1, SPG21, DLGAP4, PTPN12,
MSMB, CHMP3, RPL36AL, CHMP5, ENTPD6, MPDU1, LPCAT1, PDK2, PECR, RAB3GAP2, RAB3GAP1, FCER1G, BTG2, GGA2, PSMB8, PSMB3, PSMB2, SH3KBP1, VPS13C
